Organism: Macaca mulatta
Source: Gene Ontology annotations
Aspect: biological process
Evidence codes: IEA electronic annotation

Genes annotated directly (1):
- NPR2 (natriuretic peptide receptor 2): involved in, IEA

GO term: cellular response to peptide
Any process that results in a change in state or activity of a cell (in terms of movement, secretion, enzyme production, gene expression, etc.) as a result of a peptide stimulus.
Identifier: GO:1901653
Parent terms: is a cellular response to chemical stimulus; is a response to peptide
